Organism: Caenorhabditis elegans
Source: WormEnrichr library GO Biological Process AutoRIF
Set type: genes linked to the term through PubMed papers that mention both

Genes (11):
- exp-1 (Gamma-aminobutyric acid receptor exp-1)
- gab-1 (Gamma-aminobutyric acid receptor subunit beta)
- lgc-37 (Ligand-Gated ion Channel)
- madd-4 (Protein madd-4)
- nlg-1 (Carboxylesterase type B domain-containing protein;Neuroligin-1)
- nrx-1 (Neurexin-3-beta)
- unc-104 (Kinesin-like protein unc-104)
- unc-25 (Glutamate decarboxylase;Glutamate decarboxylase 1)
- unc-40 (Netrin receptor unc-40)
- unc-49 (Gamma-aminobutyric acid receptor subunit beta;Neur_chan_memb domain-containing protein;Neurotransmitter-gated ion-channel ligand-binding domain-containing protein;Neurotransmitter-gated ion-channel transmembrane domain-containing protein;uncharacterized protein)
- unc-5 (Netrin receptor unc-5)

Gene set: gamma-aminobutyric acid receptor clustering (GO:0097112)
